# urea cycle

Organism: Mus musculus
Source: miEAA, miRPathDB GO Biological process mature

microRNAs (2):
mmu-miR-653-5p, mmu-miR-16-5p
